GO term: store-operated calcium entry
Species: Mus musculus
Database: Gene Ontology annotations
Description: A calcium ion entry mechanism in the plasma membrane activated by the depletion of calcium ion from the internal calcium ion store in the endoplasmic reticulum.
Identifier: GO:0002115
Synonyms: capacitative calcium entry; SOCE; store-operated calcium import
Parent terms: is a calcium ion transport
Aspect: biological process
Evidence codes: IBA biological aspect of ancestor; IEA electronic annotation; IGI genetic interaction; IMP mutant phenotype; ISO sequence orthology; ISS sequence or structural similarity

Genes annotated directly (10):
- Stim1 (stromal interaction molecule 1): acts upstream of or within, IGI with Orai1 PMID:17343823; IMP PMID:31637311 | involved in, ISS; IBA; ISO
- Ms4a1 (membrane-spanning 4-domains, subfamily A, member 1): involved in, IEA; ISO
- Orai1 (ORAI calcium release-activated calcium modulator 1): acts upstream of or within, IGI with Stim1 PMID:17343823; IGI with Cracr2a PMID:20418871 | involved in, ISS; IBA; ISO; IEA; 1 more
- Cracr2b (calcium release activated channel regulator 2B): involved in, ISS; IEA; ISO
- Stim2 (stromal interaction molecule 2): involved in, IBA
- Orai3 (ORAI calcium release-activated calcium modulator 3): acts upstream of or within, IMP PMID:17343823 | involved in, IBA; IEA; ISO
- Cracr2a (calcium release activated channel regulator 2A): involved in, ISS; IEA; ISO
- Orai2 (ORAI calcium release-activated calcium modulator 2): involved in, IBA; IEA; ISO
- Srl (sarcalumenin): acts upstream of or within, IMP PMID:15998745 | involved in, IBA
- Stimate (STIM activating enhancer): involved in, ISS; IEA; ISO
